CD44
Homo sapiens, miEAA, miRTarBase mature

microRNAs (70):
- hsa-miR-4753-3p
- hsa-miR-4441
- hsa-miR-145-5p
- hsa-miR-3529-5p
- hsa-miR-520c-3p
- hsa-miR-4802-3p
- hsa-miR-608
- hsa-miR-8085
- hsa-miR-218-5p
- hsa-miR-3175
- hsa-miR-330-3p
- hsa-miR-188-5p
- hsa-miR-130b-5p
- hsa-miR-4728-5p
- hsa-miR-579-3p
- hsa-miR-552-5p
- hsa-miR-4642
- hsa-miR-6755-5p
- hsa-miR-5696
- hsa-miR-328-3p
- hsa-miR-6754-5p
- hsa-miR-6734-3p
- hsa-miR-3127-3p
- hsa-miR-192-3p
- hsa-miR-6756-3p
- hsa-miR-328-5p
- hsa-miR-6716-5p
- hsa-miR-3121-5p
- hsa-miR-6785-5p
- hsa-miR-143-3p
- hsa-miR-5196-3p
- hsa-miR-16-5p
- hsa-miR-204-5p
- hsa-miR-664b-3p
- hsa-miR-4524b-3p
- hsa-miR-30a-5p
- hsa-miR-708-5p
- hsa-miR-765
- hsa-miR-1-3p
- hsa-miR-7106-5p
- hsa-miR-744-5p
- hsa-miR-1321
- hsa-miR-149-3p
- hsa-miR-520a-3p
- hsa-miR-211-5p
- hsa-miR-15b-5p
- hsa-miR-199a-5p
- hsa-miR-302b-5p
- hsa-miR-373-3p
- hsa-miR-3132
- hsa-miR-199a-3p
- hsa-miR-379-5p
- hsa-miR-4756-5p
- hsa-miR-6866-3p
- hsa-miR-6826-3p
- hsa-miR-6731-5p
- hsa-miR-6883-5p
- hsa-miR-942-3p
- hsa-miR-320a-3p
- hsa-miR-302d-5p
- hsa-miR-197-5p
- hsa-miR-216a-5p
- hsa-miR-4793-5p
- hsa-miR-4270
- hsa-miR-4739
- hsa-miR-3667-3p
- hsa-miR-6832-3p
- hsa-miR-125b-5p
- hsa-miR-4776-3p
- hsa-miR-34a-5p
